GO term: chloroplast (part 2 of 5)
Species: Arabidopsis thaliana
Database: Gene Ontology annotations
Description: A chlorophyll-containing plastid with thylakoids organized into grana and frets, or stroma thylakoids, and embedded in a stroma.
Identifier: GO:0009507
Parent terms: is a plastid
Child terms with annotated genes: chloroplast thylakoid (535); granum (3); chloroplast starch grain (6); chloroplast stroma (813); chloroplast envelope (719); magnesium chelatase complex (4); chloroplast isoamylase complex (1); TOC-TIC supercomplex I (3)
Aspect: cellular component
Evidence codes: HDA high-throughput direct assay; IBA biological aspect of ancestor; IC inferred by curator; IDA direct assay; IEA electronic annotation; IPI physical interaction; ISM sequence model; ISS sequence or structural similarity; NAS non-traceable author statement; RCA reviewed computational analysis; TAS traceable author statement

Genes annotated directly, continued:
- AT-IE: located in, HDA PMID:18431481; IEA; ISM
- AOS: located in, HDA PMID:18431481; ISM; ISS PMID:8756596
- FSD3: located in, HDA PMID:18431481; IDA PMID:18996978; HDA PMID:25293756; IDA PMID:9765550; 2 more
- ACD1: located in, HDA PMID:18431481; ISM
- PPH: is active in, IBA | located in, IDA PMID:19304936
- AT3G54440: located in, HDA PMID:18431481
- AT1G02020: located in, HDA PMID:18431481
- AT5G48790: located in, HDA PMID:18431481; ISM
- PSAF: located in, HDA PMID:18431481; ISM
- AT5G19940: located in, HDA PMID:18431481; IDA PMID:37966976; IEA; ISM
- ABCI11: located in, HDA PMID:18431481; IEA; ISM
- EMB2247: located in, HDA PMID:18431481; IEA; ISM
- CPZ (Metallo-hydrolase/oxidoreductase superfamily protein): located in, IEA; ISS PMID:12032089
- MSRB1: located in, IDA PMID:15923321; TAS PMID:17031545; HDA PMID:18431481; IEA
- AT2G45300 (RNA 3'-terminal phosphate cyclase/enolpyruvate transferase, alpha/beta): located in, HDA PMID:18431481; HDA PMID:25293756; TAS PMID:3481024; IEA; 1 more
- BIGYIN (Tetratricopeptide repeat (TPR)-like superfamily protein): located in, HDA PMID:18431481; ISM
- emb1027: located in, IDA PMID:16251277; HDA PMID:18431481; IEA; ISM
- AT2G31610: located in, HDA PMID:18431481
- Tic20-II: located in, HDA PMID:18431481; ISM
- EDA3: is active in, IBA | located in, HDA PMID:18431481; HDA PMID:25293756; IDA PMID:33121105; IEA; 1 more
- GLB1 (nitrogen regulatory P-II-like protein): located in, IDA PMID:16377628; HDA PMID:18431481; IDA PMID:9811909; IEA; 1 more
- CAT3: located in, HDA PMID:18431481
- SK1: is active in, IBA | located in, TAS PMID:19057671; IEA; ISM
- AT5G08540: located in, HDA PMID:18431481; ISM
- HCF107: is active in, IBA | located in, HDA PMID:18431481; IEA; ISM
- COX3: located in, IDA PMID:36306001
- AT4G13550: is active in, IBA | located in, HDA PMID:18431481; IDA PMID:29967047
- SEN1: is active in, IBA | located in, IDA PMID:15181206; IEA; ISM
- ATMS1: is active in, IBA | located in, HDA PMID:18431481
- FBA1: located in, HDA PMID:18431481; HDA PMID:25293756; IDA PMID:29877633; ISM
- AT1G21060: located in, HDA PMID:18431481
- AT3G02690: located in, HDA PMID:18431481; ISM
- AT5G08050: located in, HDA PMID:18431481; ISM
- HSP93-III (Clp ATPase): located in, IDA PMID:15659100; HDA PMID:18431481; HDA PMID:25293756; ISM
- EMB93: is active in, IBA | located in, IDA PMID:19563435; IDA PMID:21464319; IEA
- LHB1B1: located in, HDA PMID:18431481; ISM
- AT5G35570: located in, HDA PMID:18431481
- GS2: located in, IDA PMID:15273293; HDA PMID:18431481; HDA PMID:25293756; IEA; 1 more
- AT3G05350: located in, HDA PMID:18431481; IEA; ISM
- CPSUFE: is active in, IBA | located in, IDA PMID:16437155; HDA PMID:18431481; IEA; ISM
- EMB3103: located in, IDA PMID:28158776; IEA; ISM
- CP29: located in, HDA PMID:18431481; HDA PMID:25293756; IDA PMID:7894017; IEA; 1 more
- HSK: located in, HDA PMID:18431481; ISM
- 2-Cys Prx B: located in, HDA PMID:18431481; HDA PMID:25293756; IEA; ISM
- AT1G12230: located in, HDA PMID:18431481; HDA PMID:25293756; ISM
- AOC4: located in, HDA PMID:18431481; HDA PMID:25293756; IEA
- AT4G32190: is active in, IBA | located in, IDA PMID:29866647; IEA
- AT1G70200: located in, HDA PMID:18431481; IDA PMID:27138552; ISM
- AT1G66430: located in, HDA PMID:18431481; HDA PMID:25293756; IDA PMID:28441933; IEA; 1 more
- ATP5: located in, HDA PMID:18431481
- AT4G27700: located in, HDA PMID:18431481; IEA; ISM
- ROC5: located in, HDA PMID:18431481
- PSBR: located in, HDA PMID:18431481; ISM
- PHOS32: located in, HDA PMID:25293756; IEA
- AT3G52960: located in, HDA PMID:18431481; HDA PMID:25293756; ISM
- CA2 (carbonic anhydrase 2): located in, HDA PMID:18431481; IEA; ISM
- POLGAMMA1: located in, IDA PMID:16169894; IEA
- CS26: located in, HDA PMID:18431481; IDA PMID:20179139; ISM
- EMB3114: is active in, IBA | located in, IDA PMID:21464319; IDA PMID:23087700; IDA PMID:30059532
- emb2184 (Ribosomal protein L31): located in, HDA PMID:18431481; HDA PMID:20061580; IEA; ISM
- SS1: is active in, IBA | located in, IDA PMID:16045475; HDA PMID:18431481; IEA; ISM
- PHT1;2: is active in, IDA PMID:15200639
- RRF: is active in, IBA | located in, HDA PMID:18431481; IDA PMID:20521084; HDA PMID:25293756; IEA; 1 more
- EMB2024: located in, HDA PMID:18431481; IDA PMID:19457984; IDA PMID:24008768; HDA PMID:25293756; 2 more
- CBL: located in, HDA PMID:18431481; HDA PMID:25293756; IDA PMID:31002461; IEA; 2 more
- Tic32-IVa (NAD(P)-binding Rossmann-fold superfamily protein): located in, HDA PMID:18431481; ISM
- ERS: located in, IDA PMID:16107332; IDA PMID:16251277; HDA PMID:18431481; IEA
- AT1G36390: located in, HDA PMID:18431481; IDA PMID:30927692; ISM
- AT3G18420: located in, HDA PMID:18431481; IDA PMID:24420572; IEA; ISM
- AT3G53630: is active in, IBA | located in, IDA PMID:33108535
- HEMG2: located in, HDA PMID:18431481; IEA
- AT4G24930: located in, HDA PMID:18431481; ISM
- AT2G19870 (tRNA/rRNA methyltransferase (SpoU) family protein): located in, HDA PMID:18431481
- CDF1: located in, HDA PMID:18431481; IDA PMID:24097264; IDA PMID:24151298; ISM
- Mfl1: located in, HDA PMID:18431481
- NUDX26: is active in, IBA | located in, IDA PMID:18815383; HDA PMID:25293756; IEA; ISM
- rpoC1: located in, TAS PMID:10574454; HDA PMID:18431481; IEA; ISM
- AT1G31410: located in, IDA PMID:23935517; ISM
- ALB1: located in, HDA PMID:18431481; IEA; ISM
- AT3G02560: located in, HDA PMID:18431481
- AT4G18810: located in, HDA PMID:18431481; ISM
- AT1G73110 (P-loop containing nucleoside triphosphate hydrolases superfamily protein): located in, HDA PMID:18431481; ISM
- Cpn60beta4 (TCP-1/cpn60 chaperonin family protein): located in, HDA PMID:18431481; IEA; ISM
- NANA: located in, IDA PMID:22987884; IEA
- AT3G08530: located in, HDA PMID:18431481
- TAAC: located in, HDA PMID:18431481; ISM
- AT3G47650: located in, HDA PMID:18431481; HDA PMID:25293756; IEA
- LPPepsilon2: is active in, IBA | located in, IDA PMID:17652095; ISM
- PPL1: located in, HDA PMID:18431481; HDA PMID:25293756; ISM
- AT5G38520: is active in, IBA | located in, HDA PMID:18431481; IDA PMID:27920339; ISM
- APE2: located in, HDA PMID:18431481; ISM
- AT3G09050: located in, HDA PMID:18431481; ISM
- AT1G11860: located in, HDA PMID:18431481
- AT1G36280: located in, HDA PMID:25293756; ISM
- G-TMT: located in, IEA; ISM; ISS PMID:9851934
- rpl33: located in, HDA PMID:18431481; IEA; ISM
- LCD1 (reticulata-like protein, putative (DUF3411)): located in, HDA PMID:18431481
- TIC55-II: located in, HDA PMID:18431481; ISM
- NDC1: is active in, IBA | located in, HDA PMID:18431481; IDA PMID:18703057; IEA
- AT1G15730: is active in, IDA PMID:37965006 | located in, IDA PMID:21365755
- SQD1: located in, IDA PMID:9465123; IEA; ISM
- PSAD-1: located in, HDA PMID:18431481; ISM
- AT3G24530: located in, HDA PMID:18431481
- ERD9: located in, HDA PMID:18431481
- AT3G53580: located in, HDA PMID:18431481; HDA PMID:25293756; IEA; ISM
- AT3G13310: is active in, IBA | located in, IDA PMID:23894646; ISM
- AT1G78560: located in, HDA PMID:18431481; ISM
- AT3G12290: located in, HDA PMID:18431481; ISM
- AT2G16380: located in, IDA PMID:36716376
- NIR1: located in, HDA PMID:18431481; HDA PMID:25293756; IEA; ISM
- PES2: located in, IDA PMID:22623494; ISM
- AT3G11560: located in, HDA PMID:18431481
- PrfB3: located in, IDA PMID:21771930; IDA PMID:30962391; IEA; ISM
- APE1: located in, HDA PMID:18431481
- THM1: located in, HDA PMID:18431481; HDA PMID:25293756; ISM
- AT2G37190: located in, HDA PMID:18431481
- AT2G16800: is active in, IBA | located in, IDA PMID:32306898
- AT5G28500: located in, HDA PMID:18431481; HDA PMID:25293756; IEA; ISM
- AT1G77420: located in, IDA PMID:26932457
- AT4G09430: located in, HDA PMID:18431481; ISM
- MGT10: located in, HDA PMID:18431481; ISM
- DHAR3: located in, HDA PMID:18431481; HDA PMID:25293756; IDA PMID:28381499; ISM
- NIT1: located in, HDA PMID:18431481
- ACHT1: is active in, IBA | located in, IDA PMID:19109414; IEA; ISM
- AT3G11950: located in, HDA PMID:18431481
- CNX2: located in, ISS PMID:7890743
- AT4G30910: located in, HDA PMID:25293756; IEA; ISM
- FTSH1: located in, IDA PMID:14630971; HDA PMID:18431481; ISM
- AT5G18770: located in, HDA PMID:18431481
- AT3G10790: located in, HDA PMID:18431481
- SEX1: located in, HDA PMID:18431481; IEA; ISM
- ADSS: located in, HDA PMID:18431481; HDA PMID:25293756; IEA; ISM
- AT4G28706: located in, HDA PMID:18431481; ISM
- AT1G63770: located in, HDA PMID:18431481; HDA PMID:25293756; ISM
- COR15B: located in, HDA PMID:18431481; HDA PMID:25005920; ISM
- AT5G03370: located in, HDA PMID:25293756; ISM
- IMS2: is active in, IBA | located in, IDA PMID:17369439; IEA; ISM
- NUDX23 (nudix hydrolase homolog 23): is active in, IBA | located in, IDA PMID:18815383; IEA; ISM
- PDS1: located in, NAS PMID:8718624; ISM
- PFN2: located in, HDA PMID:18431481
- PPC2: located in, HDA PMID:18431481
- AT1G45230: is active in, IBA | located in, IDA PMID:15197595; HDA PMID:18431481; IDA PMID:41775228; IEA; 1 more
- AT5G04810: located in, HDA PMID:18431481; IEA; ISM
- EMB1006: located in, IDA PMID:34034865; IEA; ISM
- CCS: located in, IDA PMID:15848163; HDA PMID:18431481; IEA; ISM
- MLP43: located in, HDA PMID:18431481; ISM
- TPPD: located in, IDA PMID:24800789
- MAML-4: is active in, IBA | located in, HDA PMID:18431481; IEA; ISM
- ATP-PRT1: located in, HDA PMID:18431481; IEA; ISM
- AT3G42050: located in, HDA PMID:18431481
- OEP16-1: located in, HDA PMID:18431481; ISM
- LPA1: located in, HDA PMID:18431481; ISM
- COS1: located in, HDA PMID:18431481; HDA PMID:25293756; IEA; ISM
- PSBO2: located in, HDA PMID:18431481; HDA PMID:25293756; ISM
- AARE: located in, HDA PMID:18431481; ISM
- AT2G43180: located in, HDA PMID:18431481; ISM
- POR C: located in, HDA PMID:18431481; NAS PMID:8624514; ISM
- AT1G29700: located in, HDA PMID:18431481; ISM
- FC1: located in, IDA PMID:11602264; IDA PMID:9753778; IEA; ISM
- AOC2: located in, HDA PMID:18431481; HDA PMID:25293756; IEA; ISM
- MEE14: located in, HDA PMID:18431481
- SUFE2: located in, IDA PMID:17452319; IDA PMID:21443605; IEA; ISM
- DEG2: located in, HDA PMID:18431481; HDA PMID:25293756
- ndhF: located in, HDA PMID:18431481; ISM
- FBA8: located in, HDA PMID:18431481
- AT1G33330: located in, HDA PMID:18431481; ISM
- APX1: is active in, IBA | located in, HDA PMID:18431481
- AT5G35170: located in, IDA PMID:18162585; HDA PMID:18431481; IEA; ISM
- AT2G03390: is active in, IBA | located in, HDA PMID:18431481; IDA PMID:26419670; IEA; ISM
- AT1G22850: located in, HDA PMID:18431481
- AT3G52230: located in, HDA PMID:18431481
- FBA2: located in, HDA PMID:18431481; HDA PMID:25293756; ISM
- CM1 (chorismate mutase 1): located in, IEA; ISM; RCA PMID:22223895
- PUR2: located in, HDA PMID:18431481; HDA PMID:25293756; IEA; ISM
- ATP3: located in, HDA PMID:18431481
- VAR3: is active in, IBA | located in, IDA PMID:15340011; IDA PMID:25768119; IEA
- FTRA1: located in, HDA PMID:18431481; IEA; ISM
- PSAH-1: located in, HDA PMID:18431481; ISM
- GLT1: located in, HDA PMID:18431481; HDA PMID:25293756; IEA; ISM
- CHUP1 (Hydroxyproline-rich glycoprotein family protein): located in, HDA PMID:18431481
- ABCI8: located in, IDA PMID:11156608; IDA PMID:15611066; HDA PMID:18431481; IEA; 1 more
- NdhU: is active in, IBA | located in, HDA PMID:18431481; ISM
- KIN10: located in, IDA PMID:19211700; IEA
- MENG: located in, IDA PMID:17082184; IEA
- AT1G54500: located in, HDA PMID:18431481; ISM
- PPDK (pyruvate orthophosphate dikinase): located in, IDA PMID:16915520; HDA PMID:18431481; IEA; ISM
- AT5G03880: located in, HDA PMID:18431481; ISM
- AT5G45170: located in, HDA PMID:18431481; ISM
- APG1: is active in, IBA | located in, IDA PMID:12787252; HDA PMID:18431481; ISM
- AT5G53490: located in, HDA PMID:18431481; HDA PMID:25293756
- CRD1: located in, HDA PMID:18431481; ISM
- EMB3147: located in, HDA PMID:18431481; HDA PMID:25293756; IDA PMID:30796840; IDA PMID:32245791; 1 more
- AT3G47090: located in, HDA PMID:18431481
- NYC1: located in, IC PMID:19403948
- AT2G03280: located in, HDA PMID:18431481
- AT4G32915: located in, HDA PMID:25293756; IEA
- DEG7: located in, IDA PMID:20089771
- AT1G16080: located in, HDA PMID:18431481; HDA PMID:25293756; ISM
- AT2G24860 (DnaJ/Hsp40 cysteine-rich domain superfamily protein): located in, IDA PMID:33751092; IEA
- AT2G28060: is active in, IBA | located in, IDA PMID:30003611
- AT5G08650 (Small GTP-binding protein): located in, HDA PMID:18431481; IEA; ISM
- AT4G19985: located in, IDA PMID:32633465; IEA; ISM
- AT3G20680: located in, HDA PMID:18431481; ISM
- AT3G23940: located in, HDA PMID:18431481; HDA PMID:25293756; IEA; ISM
- SAPX: located in, HDA PMID:18431481; HDA PMID:25293756; ISM
- SPL2: is active in, IBA | located in, IDA PMID:27799549
- CLPR4: located in, HDA PMID:18431481; HDA PMID:25293756; IEA; ISM
- emb1138: located in, HDA PMID:18431481; IDA PMID:40000658; IEA
- RFNR1: located in, HDA PMID:25293756; IEA; ISM
- EMB3136: located in, HDA PMID:18431481; IEA; ISM
- ACR12 (ACT domain-containing protein): located in, HDA PMID:18431481; IDA PMID:21861936; HDA PMID:25293756; IEA; 1 more
- HDA14: located in, HDA PMID:18431481
- MRL1: located in, HDA PMID:18431481; IEA; ISM
- SIR: located in, HDA PMID:18431481; HDA PMID:25293756
- GPT1: located in, IDA PMID:15722468; IDA PMID:32111666; ISM
- PyrD: located in, HDA PMID:18431481; HDA PMID:25293756; IEA; ISM
- AT2G28605: located in, HDA PMID:18431481; HDA PMID:25293756; ISM
- PAC: is active in, IBA | located in, IDA PMID:9648738; IEA; ISM
- CCL: located in, HDA PMID:18431481; HDA PMID:25293756; IEA; ISM
- GRF1: located in, HDA PMID:18431481
- AT3G56130: located in, HDA PMID:18431481; ISM
- PGI1: located in, HDA PMID:18431481; HDA PMID:25293756; ISM
- PMDH2: located in, HDA PMID:18431481
- AT2G45990: located in, HDA PMID:18431481
- AT4G18520: located in, IDA PMID:24144791; IEA; ISM
- AT3G62590: is active in, IBA | located in, IDA PMID:29666162; IEA
- SIG2: is active in, IBA | located in, IDA PMID:10555304; IEA; ISM
- RPS17: located in, HDA PMID:18431481; IDA PMID:21923745; IEA; ISM
- SBE2.2: located in, HDA PMID:18431481; ISM
- PORA: located in, NAS PMID:8624514; IEA; ISM
- ATPD: located in, HDA PMID:18431481; ISM
- GLN1.3: located in, HDA PMID:18431481
- HCF208: is active in, IBA | located in, IDA PMID:18593701; ISM
- AT5G27290: located in, HDA PMID:18431481; ISM
- AT4G01883: located in, HDA PMID:18431481; ISM
- FER1: located in, HDA PMID:18431481; IEA; ISM; ISS PMID:8761454
- AT3G08740: located in, HDA PMID:18431481; HDA PMID:25293756; ISM
- APS4: located in, IDA PMID:10806350; HDA PMID:18431481; ISM
- HIS4: located in, HDA PMID:18431481
- GAPA: located in, HDA PMID:18431481; HDA PMID:25293756; ISM
- XK-1: located in, HDA PMID:18431481; IEA; ISM
- ndhE: located in, TAS PMID:8768377
- SOS4: located in, HDA PMID:25293756; ISM
- AT5G43745: located in, HDA PMID:18431481
- AT3G15900: located in, HDA PMID:18431481
- EMB1030: located in, IDA PMID:16251277; HDA PMID:18431481; IEA; ISM
- TOC159 (translocon at the outer envelope membrane of chloroplasts 159): located in, HDA PMID:18431481
- psbB: located in, HDA PMID:18431481; ISM
- INV-E: is active in, IBA | located in, IDA PMID:18034262; HDA PMID:18431481; IEA
- EMB3143: located in, HDA PMID:18431481; HDA PMID:25293756; IEA; ISM
- RAD4: located in, HDA PMID:18431481
- CAC3: located in, HDA PMID:18431481; ISM
- AT5G37360: located in, HDA PMID:18431481; ISM
- DRP3A: located in, IDA PMID:9747851; ISM
- AT5G16810: located in, IDA PMID:21365755
- PD1: is active in, IBA | located in, IDA PMID:19136569; IEA; ISM
- AT5G42070: located in, HDA PMID:18431481
- GSA1: is active in, IBA | located in, HDA PMID:18431481; HDA PMID:25293756; IEA; ISM
- HTB1: located in, HDA PMID:18431481
- psaC: located in, HDA PMID:18431481; HDA PMID:25293756
- PDE247 (Tetratricopeptide repeat (TPR)-like superfamily protein): located in, IDA PMID:18657233; IEA; ISM
- AT5G48960: located in, HDA PMID:18431481; ISM
- AT1G09130: located in, HDA PMID:18431481; HDA PMID:25293756; IEA; ISM
- FdC2: is active in, IBA | located in, IDA PMID:20966083; IEA; ISM
- AT5G53850: located in, HDA PMID:18431481
- AT1G32220: located in, HDA PMID:18431481
- RBL15: located in, IDA PMID:18543065
- AT5G19750: located in, HDA PMID:18431481
- SULTR3;1: located in, IDA PMID:23095126; ISM
- FLU: is active in, IBA | located in, HDA PMID:18431481; ISM
- FAD6: located in, HDA PMID:18431481; NAS PMID:8754681; ISM
- NTRC: located in, IDA PMID:16884685; HDA PMID:18431481; HDA PMID:25293756; IEA; 1 more
- AT3G46630: is active in, IBA | located in, HDA PMID:18431481; IEA; ISM
- rpl23: located in, TAS PMID:1630923; HDA PMID:18431481; IEA; ISM
- FAR6: is active in, IBA | located in, IDA PMID:22166367; IEA; ISM
- NdhT: located in, HDA PMID:18431481; IDA PMID:23894646; ISM
- AT5G57960: located in, HDA PMID:18431481; ISM
- TRX3: located in, HDA PMID:18431481
- GLR3.4: located in, IDA PMID:21110940
- AT2G41670: located in, HDA PMID:18431481
- AT3G22520: located in, HDA PMID:18431481
- ACR11: located in, HDA PMID:18431481; IDA PMID:21861936; HDA PMID:25293756; IEA; 1 more
- AT1G78995: is active in, IDA PMID:33554065
- PnsB5: located in, HDA PMID:18431481; IEA; ISM
- AT2G33255: located in, HDA PMID:18431481; ISM
- PnsL1: located in, HDA PMID:18431481; ISM
- AT2G37020: located in, HDA PMID:18431481; HDA PMID:25293756
- BAM2: is active in, IBA | located in, IDA PMID:18390594; HDA PMID:18431481; HDA PMID:25293756; IEA
- CHLI2: located in, HDA PMID:18431481; IEA; ISM
- AT1G73885: located in, HDA PMID:18431481
- AT3G06330: located in, IDA PMID:35274464; ISM
- AT5G05200: located in, HDA PMID:18431481; ISM
- SERAT2;1: located in, IDA PMID:9830017; IEA
- AT1G13930: located in, HDA PMID:18431481; ISM
- OEP37: located in, IDA PMID:16624824; ISM
- MDA1: located in, IDA PMID:31128276; IEA
- AT2G26840: located in, IDA PMID:28495749; ISM
- AT5G60750: located in, IDA PMID:23940253
- BAM6 (beta-amylase 6): located in, HDA PMID:18431481
- PSAN (photosystem I reaction center subunit PSI-N, chloroplast, putative / PSI-N, putative (PSAN)): located in, HDA PMID:18431481; ISM
- rps4 (ribosomal protein S4): located in, HDA PMID:18431481; IEA; ISM
- AT1G30090: is active in, IBA | located in, IDA PMID:23166809
- AT1G22630: located in, HDA PMID:18431481; IEA
- AT1G31220: located in, HDA PMID:18431481; IEA; ISM
- AT5G35970: located in, HDA PMID:18431481; ISM
- GRP7: located in, HDA PMID:18431481
- PRPL11: located in, HDA PMID:18431481; HDA PMID:20061580; IEA; ISM
- AT1G71500: located in, HDA PMID:18431481; ISM
- PKP-BETA1: located in, IDA PMID:17892448; HDA PMID:18431481; HDA PMID:25293756; ISM
- IPP2: located in, HDA PMID:18431481; HDA PMID:20061580; HDA PMID:25293756; IEA; 1 more
- PSRP5: located in, HDA PMID:18431481; IDA PMID:21923745; IEA; ISM
- PGR5-LIKE A (PGR5-LIKE A): located in, HDA PMID:18431481; ISM
- PDF1A: located in, HDA PMID:18431481
- EGY2: is active in, IBA | located in, HDA PMID:18431481; ISM
- AT2G32640 (Lycopene beta/epsilon cyclase protein): located in, HDA PMID:18431481
- GA2 (Terpenoid cyclases/Protein prenyltransferases superfamily protein): is active in, IBA | located in, HDA PMID:18431481; TAS PMID:9536043; IEA; ISM
- VTE1: located in, HDA PMID:18431481; ISM; ISS PMID:12213958
- FZL: located in, HDA PMID:18431481; ISM
- AT3G04650: located in, IDA PMID:21365755
- EMB2729: located in, HDA PMID:18431481; ISM
- OTP86: located in, IDA PMID:19934379; IEA
- AT1G19690: located in, HDA PMID:18431481; ISM
- ACHT4: is active in, IBA | located in, IDA PMID:19109414; IEA
- AT2G31670: located in, HDA PMID:18431481; ISM
- RSH2: is active in, IBA | located in, IDA PMID:18535838; IEA
- RFC3: located in, IDA PMID:12581310; IDA PMID:29367414; IEA
- AT3G22690 (LOW protein: PPR containing-like protein): is active in, IBA | located in, IDA PMID:19054358
- LTP2: located in, IDA PMID:28289427
- GSTF10: located in, HDA PMID:18431481; ISM
- AT5G62140: located in, HDA PMID:18431481; ISM
- MEF29: located in, IDA PMID:22319053
- AT1G49975: located in, HDA PMID:25293756; ISM
- AT1G52670: located in, HDA PMID:18431481; ISM
- AT2G17972: located in, HDA PMID:18431481; ISM
- EMB2768: located in, IDA PMID:16251277; HDA PMID:18431481; HDA PMID:25293756; IEA; 1 more
- AT5G41670: located in, HDA PMID:18431481; IEA
- PETE1: located in, HDA PMID:18431481; HDA PMID:25293756; ISM
- HCS1: located in, IDA PMID:18156294; IDA PMID:9874227; IEA; ISM
- TRXF1: is active in, IBA | located in, HDA PMID:18431481; HDA PMID:25293756; ISM
- AT2G20690: located in, HDA PMID:18431481; HDA PMID:25293756; ISM
- NSP3: located in, HDA PMID:18431481
- AT1G06510: located in, IDA PMID:21365755
- OTP85: is active in, IBA | located in, IDA PMID:19934379; IEA; ISM
- PPR2: located in, IDA PMID:21435048; IEA; ISM
- AT1G09620: located in, HDA PMID:18431481
- GSH1: located in, IDA PMID:15610346; HDA PMID:18431481; HDA PMID:25293756; IEA; 1 more
- G6PD1: located in, HDA PMID:18431481; ISM; ISS PMID:15634201
- AT3G60370: located in, HDA PMID:18431481
- CIP111: located in, HDA PMID:18431481
- LHCA1: located in, HDA PMID:18431481; ISM
- FTSH11 (FTSH protease 11): is active in, IBA | located in, IDA PMID:14630971; HDA PMID:18431481; ISM
- POLGAMMA2: located in, IDA PMID:16169894; IEA
- TGG2: located in, HDA PMID:18431481
- SHM3: located in, HDA PMID:18431481; IDA PMID:35947902; IEA
- PSP: is active in, IBA | located in, IDA PMID:10196182; HDA PMID:18431481; IEA; ISM
- PDE320: located in, HDA PMID:18431481; IDA PMID:22269056
- AT3G11630: located in, HDA PMID:18431481; HDA PMID:25293756; IEA; ISM
- RABE1b (RAB GTPase homolog E1B): located in, HDA PMID:18431481; HDA PMID:25293756; IDA PMID:30915096; IEA; 1 more
- AT1G33810: located in, HDA PMID:18431481
- AT3G57280: located in, HDA PMID:18431481; ISM
- IMD1: located in, HDA PMID:18431481; ISM
- PFK4: located in, IDA PMID:17485088; IEA; ISM
- CNX1: located in, HDA PMID:18431481
- PTAC7 (plastid transcriptionally active7): located in, IDA PMID:23082802; IEA; ISM
- AT1G35340: located in, HDA PMID:18431481; ISM
- EDS1: located in, IDA PMID:33751092; ISM
- CP33 (chloroplast RNA-binding protein 33): located in, HDA PMID:18431481; HDA PMID:25293756; IDA PMID:27743418; IDA PMID:7894017; 2 more
- AT1G06690: located in, HDA PMID:18431481; ISM
- AT1G60000: located in, HDA PMID:25293756; IEA; ISM
- UMAMIT44: is active in, IDA PMID:38092462 | located in, ISM
- AT2G44120: located in, HDA PMID:18431481
- PGLP2: located in, HDA PMID:18431481; ISM
- AT1G58280: located in, HDA PMID:18431481; IEA; ISM
- ALB4: located in, IDA PMID:26265777; ISM
- SCY1: located in, HDA PMID:18431481; ISM
- AT5G65220: located in, HDA PMID:18431481; HDA PMID:20061580; IEA; ISM
- PWD: located in, IDA PMID:15686522; HDA PMID:18431481; ISM; IEA | is active in, IBA
- URS0000409697_3702: located in, TAS PMID:10574454
- AT1G64190: located in, HDA PMID:18431481; IEA
- AT5G15200: located in, HDA PMID:18431481; ISM
- AT5G15802: located in, IDA PMID:28572458
- OASA1: located in, HDA PMID:18431481; ISM
- AT3G20390: located in, HDA PMID:18431481; IDA PMID:25070638; IEA; ISM
- SKL2: located in, HDA PMID:18431481; IEA; ISM
- AT3G59840: located in, HDA PMID:18431481; ISM
- AT5G23330: is active in, IBA | located in, IDA PMID:18713732; IEA
- CP12-2: is active in, IBA | located in, HDA PMID:18431481; IDA PMID:20399532; HDA PMID:25293756; IEA; 1 more
- G6PD3: located in, ISM; ISS PMID:15634201
- GGR: located in, HDA PMID:18431481; IDA PMID:25958235; ISM
- AT1G56050: located in, HDA PMID:18431481; ISM
- AT1G15410 (aspartate-glutamate racemase family): located in, HDA PMID:18431481; ISM
- ABCB26: located in, HDA PMID:18431481; ISM
- rpoC2 (RNA polymerase beta'' subunit): located in, TAS PMID:10574454; HDA PMID:18431481; IEA; ISM
- CPN20: is active in, IBA | located in, IDA PMID:10205903; HDA PMID:18431481; HDA PMID:25293756; IEA; 2 more
- HCF101: located in, HDA PMID:18431481; IDA PMID:19817716; ISM
- ABA1: located in, HDA PMID:18431481; IEA; ISM
- AT1G75370 (Sec14p-like phosphatidylinositol transfer family protein): located in, IDA PMID:36716376
- GLYR2: is active in, IBA | located in, HDA PMID:18431481; IDA PMID:18495639; HDA PMID:25293756; ISM
- AT5G27390: located in, HDA PMID:18431481; ISM
- CHL: located in, HDA PMID:18431481
- AT1G50020: located in, HDA PMID:18431481; ISM
- ABCI13: is active in, IBA | located in, IDA PMID:17938172; HDA PMID:18431481; ISM
- PEN3: located in, HDA PMID:18431481
- AT1G70480: located in, IDA PMID:31068459
- EMB1303: is active in, IBA | located in, IDA PMID:19581937; ISM
- TPPE: located in, IDA PMID:24800789
- APT1: located in, HDA PMID:18431481; IDA PMID:18431481; HDA PMID:25293756; IEA
- AT4G08790: located in, IDA PMID:30692244; IEA; ISM
- TRX z: located in, HDA PMID:18431481; IDA PMID:20511297; IEA; ISM
- ENODL2: located in, HDA PMID:18431481
- PHS1: located in, HDA PMID:18431481; HDA PMID:25293756; IDA PMID:23150645; ISM; 1 more
- CNX3: located in, ISM; ISS PMID:7890743
- AT4G11175: located in, HDA PMID:18431481; IEA; ISM
- AT1G15710: located in, HDA PMID:18431481; IEA; ISM
- ATH13: located in, HDA PMID:18431481; ISM
- HXK3: located in, IDA PMID:18481082; ISM
- ZIP4: located in, ISS PMID:9618566
- LPPgamma: is active in, IBA | located in, IDA PMID:17652095
- THFS: located in, HDA PMID:18431481
- AT5G11880: located in, HDA PMID:18431481; HDA PMID:25293756; IEA; ISM
- AT1G14345: located in, HDA PMID:18431481; ISM
- AT3G26080: located in, HDA PMID:18431481; ISM
- AT1G29195: located in, HDA PMID:18431481
- PDE312: located in, HDA PMID:18431481; IEA
- AT3G02630: located in, HDA PMID:18431481; ISM
- CCB3: located in, HDA PMID:18431481; IDA PMID:18593701
- AT4G16050: located in, IDA PMID:21464319
- PRPS20: located in, HDA PMID:18431481; IEA; ISM
- GCH: is active in, IBA | located in, HDA PMID:18431481; IDA PMID:23203051; IEA; ISM
- ATCOAE: located in, HDA PMID:18431481; ISM
- SHS1: located in, HDA PMID:18431481
- ChlAKR: located in, IDA PMID:21169366; IEA
- CSK: is active in, IBA | located in, IDA PMID:18632566; ISM
- HEMD: is active in, IBA | located in, IDA PMID:18042043; HDA PMID:18431481; IEA; ISM
- PUT2: located in, IDA PMID:28330558
- AT1G16790 (ribosomal protein-like protein): located in, HDA PMID:18431481
- GSTL2: located in, HDA PMID:18431481; IEA; ISM
- AT5G14910: located in, HDA PMID:18431481; HDA PMID:25293756; ISM
- ACP3: located in, HDA PMID:18431481; HDA PMID:25293756; IEA; ISM
- APR3 (APS reductase 3): is active in, IBA | located in, HDA PMID:18431481; IEA; ISM; ISS PMID:8917600
- SQD2: located in, HDA PMID:18431481; ISM
- AT5G01650: located in, HDA PMID:18431481; ISM
- SIRB: is active in, IBA | located in, IDA PMID:15545265; HDA PMID:18431481; IEA; ISM
- rps18: located in, HDA PMID:18431481; IEA; ISM
- NAC102: located in, IDA PMID:21443605
- AT4G01650: located in, HDA PMID:18431481; ISM
- AT2G24020: located in, HDA PMID:18431481; HDA PMID:25293756; ISM
- ACP1 (acyl carrier protein 1): located in, HDA PMID:18431481; HDA PMID:25293756; IEA; ISM
- TPI: located in, HDA PMID:18431481
- PnsL2: is active in, IBA | located in, HDA PMID:18431481; ISM
- ndhI: located in, HDA PMID:18431481; TAS PMID:8768377; ISM
- AT5G58510: located in, HDA PMID:18431481
- RPL21C: is active in, IBA | located in, HDA PMID:18431481; IDA PMID:22105802; IEA; ISM
- EMB2730: located in, IDA PMID:15604703; HDA PMID:18431481; IEA; ISM
- GHS1 (Ribosomal protein S21 family protein): located in, IDA PMID:31944575; ISM
- rps8: located in, HDA PMID:18431481; IEA; ISM
- HCF173: is active in, IBA | located in, HDA PMID:18431481; ISM
- RCA: located in, HDA PMID:18431481; IDA PMID:21219905; HDA PMID:25293756; ISM
- AT5G62720: located in, IDA PMID:24904028; ISM
- HEMA1: located in, TAS PMID:12445126; ISM
- AT3G48540: located in, IDA PMID:35861422; ISM
- AT5G18760: located in, IDA PMID:35274464; ISM
- AT4G36530: located in, HDA PMID:18431481; ISM
- QS: is active in, IBA | located in, IDA PMID:16698895; IEA; ISM
- DHAR1: located in, HDA PMID:18431481; ISM
- STN8: is active in, IBA | located in, IDA PMID:16237446; HDA PMID:18431481
- AT1G79600: located in, HDA PMID:18431481; IDA PMID:25882344; IEA
- AT3G18870 (Mitochondrial transcription termination factor family protein): is active in, IBA | located in, IDA PMID:21464319; ISM
- CAC1 (chloroplastic acetylcoenzyme A carboxylase 1): is active in, IBA | located in, IDA PMID:11299381; HDA PMID:18431481; HDA PMID:25293756; IEA; 2 more
- atpI: located in, HDA PMID:18431481; ISM
- AT4G03200: located in, HDA PMID:18431481; ISM
- AT4G00290: located in, HDA PMID:18431481
- AMK2: located in, IDA PMID:18162585; HDA PMID:18431481; HDA PMID:25293756; ISM
- clpP: located in, HDA PMID:18431481; HDA PMID:25293756
- AT3G05625: located in, HDA PMID:18431481; HDA PMID:25293756; ISM
- AT1G71480: located in, HDA PMID:18431481; ISM
